# Sudden sensorineural hearing loss

Organism: Homo sapiens
Source: Enrichr library DisGeNET
Set type: genes associated with a disease
Resource: https://www.disgenet.org

Genes (14):
NOS3, CAV1, GJB2, ESR1, SOD2, GPX3, GPX1, MTRR, PON2, AQP4, MTR, AQP5, PON1, MTNR1B
